# Sensory Perception (GO:0007600)

Organism: Homo sapiens
Source: Enrichr library GO Biological Process 2026
Set type: genes annotated to a Gene Ontology biological process
Resource: http://www.geneontology.org/

Genes (65):
ADGRV1, ADORA2A, ALOXE3, ARRB1, ARRB2, BBS4, C5AR1, CCL2, CCR2, CDH23, CHRNA4, CHRNA7, CHRNB2, CLRN1, CNGA1, CNGA2, CNGA4, GNAL, GNAQ, GNAS, KCNA2, KCNK4, MME, MRGPRD, MRGPRX1,
MRGPRX2, MRGPRX4, MYO7A, NIPSNAP1, NMB, NTSR2, OBP2A, OPRK1, OPRL1, OPRM1, OR10J1, OR1D4, OR1E2, OR3A2, P2RX4, P2RX7, PCDH15, PDYN, PENK, PNOC, PRDM12, PROK2, PTGES, RETREG1, SAG,
SCN10A, SCN11A, SCN9A, SLC45A4, SULT2A1, TMC7, TMEM150C, TRPA1, TRPV2, TTC8, UGT2A1, USH1C, USH1G, USH2A, WHRN
